Gene list: PE(20:0/18:0)
Species: Homo sapiens
Database: Harmonizome dataset HMDB Metabolites of Enzymes
Link: http://www.hmdb.ca/metabolites/HMDB09222
Set type: metabolite
Association: protein-metabolite associations by manual literature curation
Measurement: association by literature curation

Genes (42):
PLSCR3, ATP8B4, PLA2G10, PLD2, PLA2G3, PLSCR2, PEBP4, ATP8A2, PLA2G4B, CEPT1, ATP8A1, PLD4, PLA2G5, PLA2G1B, PLTP, PLSCR5, ATP10D, PLA2G12B, ATP10B, PLA2G2D, PEMT, ATP8B3, PLA2G6, ATP8B1, ATP8B2,
PEBP1, ATP10A, NAPEPLD, ATP9A, SELENOI, PLSCR4, PLA2G2F, ABHD4, PLD1, PLD3, PLA2G4A, ATP11C, ATP11B, ATP11A, PLSCR1, PISD, PLA2G2E
